V$TATA C
Homo sapiens, Enrichr library Genome Browser PWMs

Set type: genes with a predicted binding motif of a transcription factor near the promoter
Resource: http://hgdownload.cse.ucsc.edu/goldenPath/hg18/database/

Genes (287):
AAK1, ABCA1, ACTB, ADTRP, AGPAT4, AKAP12, ALDOB, ALF, AMDHD1, AMY2A, ANXA1, AQP8, ARHGEF2, ARRDC3, ASB5, ATF3, ATOH1, ATP5MC2, ATP6V1G3, AZIN1, BACH1, BARHL1, BCL11B, BDNF, BIN1,
BMI1, BMPR1B, BNIP3, BPIFA1, C12orf42, CA2, CALCOCO1, CAPN6, CAVIN2, CCDC38, CCDC60, CCDC85B, CCDC91, CCL7, CCN1, CCR7, CD109, CD24, CD96, CDC26, CDC42EP2, CDX1, CFL2, CHD2, CHMP1B,
CIPC, CITED1, COL1A1, COL8A1, CRABP2, CRHBP, CRNN, CTDSP1, CTNNA3, CUEDC2, CYB561D1, CYB561D2, DDX5, DIO2, DKK2, DUOX2, EEF2, EGF, EHF, EIF4A2, ELAVL2, ELMO3, EPAS1, EPC1, ERRFI1,
ESR2, ESRRG, EXOSC6, EYA1, FABP4, FAM110D, FAM53C, FBXO36, FGF23, FGFBP3, FIP1L1, FOXG1, FOXP1, FOXP3, FSHB, GADD45G, GCH1, GEN1, GJA5, GNAZ, GPR50, GPRC5D, GRK5, GRM2, GTF3C1,
H2AX, H3-3B, H3-4, HAMP, HAS2, HERPUD1, HIVEP1, HIVEP3, HMGN2, HNF4G, HNRNPA0, HOXA10, HOXA9, HOXB4, HOXB6, HOXB8, HOXB9, HOXC4, HOXC5, HOXC6, HOXD10, HOXD9, HPSE2, HRMT1L3, HS3ST4,
HSD17B8, IGSF9B, IL17A, IL17F, IL1B, IL1RAPL1, IL22, INVS, ITGB1BP2, JARID2, JPT2, JUND, KAT6A, KCNA3, KCNJ8, KCNK12, KCNK3, KCTD15, KITLG, KRT25, KRT26, KRTAP9-2, LAPTM5, LCE5A, LDB2,
LEAP2, LMO2, LMOD1, LOC148872, LOC283807, LOC284033, LOC405753, LOC55974, LOC90799, LOX, LPL, LTBP1, MAF, MAPK10, MAPRE1, MECOM, METAP1, MKNK1, MMP10, MMP13, MMP20, MMP3, MRPS18B, MT3, MYCT1,
MYH1, MYH11, MYH2, MYH3, MYH4, MYL1, MYL2, MYLK, MYO18A, NAALADL2, NAV3, NEDD4, NEUROD1, NFATC2, NKX2-5, NKX6-1, NOL12, NOX3, NPPA, NPY, NR5A2, NRAP, NSMCE3, OLIG2, OLIG3,
OR6C3, ORAI3, OTP, OTUB1, OTUB2, OTX2, PA2G4, PACSIN3, PANK1, PBX1, PDGFRB, PDHA2, PDYN, PGBD3, PHEX, PITX2, PKIA, PLA2G4B, PLPP1, PPARGC1B, PPM1E, PPP1R10, PPP1R12A, PPP2R5E, PRDM1,
PRDM12, PRDM16, PRKAG1, PRKAR2B, PRPF4, PURA, RAB15, RAB33A, RAB5B, RANBP10, RASL11B, RBFOX1, RBP2, RFX4, RHOA, RHOH, RTN1, S100G, SATB1, SEMA3A, SETBP1, SHANK2, SIM1, SLC12A2, SLIT3,
SLITRK1, SLITRK2, SNRPF, SOX5, SREK1, SRF, SRPK2, SSBP3, STC1, STK39, SVIL, TAF7L, TAGLN, TBX3, TCF4, TCTA, TGFB2, TGFB3, TGFBR1, TICRR, TLE3, TOB1, TOPBP1, TRPC4, TSHB,
TSHZ1, TWIST1, UBE2F, UBR4, UCKL1, VANGL1, VIP, VSTM2L, WDR20, WDR82, WSB2, ZC3H10
